# positive regulation of viral translation (GO:1904973)

Organism: Rattus norvegicus
Source: miEAA, GO Annotations indirect mature

microRNAs (1):
rno-miR-152-3p
